formylglycine-generating oxidase activity (GO:0120147)
Homo sapiens, miEAA, GO Annotations indirect mature

microRNAs (3):
- hsa-miR-106b-5p
- hsa-miR-128-3p
- hsa-miR-148b-3p
